COLO 857
Homo sapiens, Harmonizome dataset Klijn et al., Nat. Biotechnol., 2015 Cell Line Gene Expression Profiles

Set type: cell line
Association: gene-cell line associations by differential expression of gene across cell lines
Measurement: gene expression by RNA-seq

High expression (766):
GGNBP2, ARIH2, WDR73, OPN1SW, DNAJA1, RAD54L2, INPP5F, TYW5, IRS2, BBS5, VAT1, CYREN, ANK2, THBS2, MOSMO, ZNF697, RNF20, LHFPL2, OSBPL10, USP53, HOXA5, DNAJB7, TCAF1, POLR3K, FHL2,
MMP15, GALNT2, GDF15, CALU, USP19, MPZ, ZC3HC1, HOXA3, IGF2BP2, NRP2, NOL6, SERPINE2, LUZP6, MTPN, TMEM17, IFT56, COL9A3, MAP3K11, RARB, LOC100294033, CHURC1-FNTB, ARHGAP5-AS1, CSNK1G3, FNTB, SPRY4,
GULP1, INCENP, ZC3HAV1L, MKLN1, GPR180, CREB3L2, BIN3, STX3, POLR2F, TGDS, FRMD4A, PCNP, ACVR1, CNP, LOC646778, SHISA4, SEMA3B, MKRN1, PLEKHB2, CEMIP2, METTL2B, WWTR1, QTRT2, COL11A2, HMGXB4,
FAM86DP, NCS1, AEN, LYPD1, KLF9, CTHRC1, MTERF1, SND1, PGAP6, IMMP2L, MLX, TRIM32, SDE2, OTUD7B, SASH1, PRR7-AS1, TMEM167A, EHBP1, CLASP1, TNPO3, LIF, PLEKHA4, ZNF205-AS1, LOC100288162, GPR39,
ZCCHC4, CDIPTOSP, ENO4, NMD3, DCTN5, MKLN1-AS, PSMC3IP, MBNL2, BFAR, CHCHD3, METRN, ZNF205, STARD13, ZFYVE27, GOLGA4, PFKFB4, BECN1, SRGAP2, TSPAN14, ARPC1B, KLHL20, NCK2, FMNL2, GASK1B, PTAR1,
KAT2B, UBL3, NFE2L2, TUSC2, B3GAT3, RARA, NDEL1, RHBDF1, ZSCAN25, AGK, NHSL1-AS1, PMP22, ZNF92, FRMD5, B4GALT6, SEPTIN2, NUP58, NGFR, SSH1, ARHGAP5, IL1RAP, ZCCHC9, SLC35B4, RAB5C, ATP6V1G1,
OXSM, PIN4P1, ZYX, CEP41, PCBP4, TNC, PXDC1, C11orf24, VMA12, PRKCD, CEP170, TPI1P2, LOC100132215, ORMDL1, TOMM5, FNDC3A, ZC3H7A, ETV5, F2R, TNKS2-DT, UFM1, XPO6, MAIP1, SCUBE3, SPRY2,
ATP6V1F, ARMC9, CASP2, SCARF2, FARP2, ABL2, UGGT1, CITED1, CDC6, CNTD1, ACSL3, TMTC2, TIGD4, DGCR11, GPRC5B, RPL23AP82, WNK4, C17orf107, RBM18, CNOT4, P2RX6, ZNF621, SPRED1, KRR1, STK11IP,
ZNF200, PTPA, KLHDC10, TTLL4, SURF4, RAB34, MELTF-AS1, ZNF595, TRAF1, KIRREL1, ST6GALNAC2, MELTF, ARHGEF11, MCM8, TMEM115, FGD4, IMPDH1, HYAL2, SNORD1C, GLB1L, CRTAP, CFAP20DC, ATOSB, SLC37A3, WDR91,
NOAZFP, APTX, PROSER2-AS1, CCDC50, PSMB7, SRGAP2B, FLRT1, ZSCAN21, SNORD17, KHDRBS3, OSGEPL1, GZF1, ASCC3, LOC728715, PDE12, UBQLN1, ZBTB11, ZNF24, PHLDA1, MCAM, PHLDA3, GPR3, DNAJA3, TMEM192, CCDC181,
GOLT1B, NSUN3, GORAB, PLXNB3, TMEM177, MIR4723, ZMAT3, ARF4, ACP5, MRPS18A, CADM4, PSMB4, URM1, SLC26A4, NT5DC3, NES, ZNF79, NFX1, ZNF112, IGSF8, AP1S2, KIAA0753, ERCC3, RNASEK, VGF,
CLCN3, QKI, FASTKD2, HSPA6, ARIH2OS, ANKRD54, ZNF484, BICD1, SOAT1, GAS6-AS1, ARL13B, ZBED11, TSNAX, ZNF655, CAPN3, LOC100289097, RSPH9, C1orf216, TIMP2, PHF19, RFTN2, WDFY1, FKTN, LINS1, SNHG16,
NACC2, HELZ, PLAT, ZNF189, CDC45, MED15, MIR4435-2HG, AZI2, DTYMK, SLC25A17, TIMMDC1, RNF6, LUC7L2, SPATA13, FKBP14, NPIPA1, LOC100506459, TMEM245, ATP6V0C, DPH3, GTF3C3, INVS, LOC100134368, SNORD1A, ZNF267,
SNORD47, XPNPEP3, STIMATE, TMEM128, TFAP2E, COQ10B, ZMYM5, EGFL8, CPOX, ZNF827, TPT1-AS1, LMLN, REV3L, CNBP, ABI2, CFAP20, ZNF746, ARPC1A, DOLK, ZC3H13, FERRY3, RRP15, TXK, BCAP29, PSAP,
MIPEPP3, TRIP12, FRG1BP, XYLB, TOR1AIP1, PSME3, LATS2, PROS1, DPF2, DLEU1, CDC42SE1, PMEPA1, DHX30, LOC100506124, GTF3C1, MALSU1, TRAF3IP2, GPR107, VEPH1, LAMP2, HTR2B, FAM168B, CDK2, RNF114, GLMP,
ZFAND5, SHROOM2, IQCK, TEAD1, FRMD6-AS1, SEC24A, SNTB2, GPR19, SYNM, PMEL, SUPT6H, TENT5A, UPP1, GCC1, KDELR3, C9orf85, TNFRSF12A, CDC25A, SPNS1, ASNSD1, XRCC4, LOC100134091, TVP23B, DESI1, CREBL2,
DCBLD2, ITGA7, TMEM67, LINC00641, TMED5, L3MBTL2, ITPRID2, SEMA3G, GOSR2, PLEKHA5, AGBL3, NDUFB2, RGS5, DUSP10, FASTKD5, COPA, SENP3, PACC1, MXI1, ZKSCAN5, RFT1, RFC3, GPNMB, LOXL4, TMF1,
EFTUD2, LOC642236, NLK, ZNF721, SELENON, RPS6KA5, TRAF4, SLFN5, RHOA, EIF4A1, BAP1, TMEM201, ATP6V1E1, CDC50A, DZIP1L, PIP5K1A, NUP205, FMN1, NFATC2, RNF123, OSTM1, ALG11, SNORA17A, MGC27345, HTATSF1P2,
BCL9, FXR2, ZNF768, SLC35D2, ADGRG6, SLC71A2, SLC66A1, SLC31A1, RAI1, XPO4, LINC01004, NECTIN3, MFSD12, TMEM39A, LOC100129148, GPR137B, C1orf220, NEK4, MRNIP, NOL12, NPLOC4, MITF, BTG3, MAD2L1BP, TAMALIN,
METAP1D, CTNNB1, MPG, NIBAN1, HOXA-AS3, RCAN1, KCNJ13, LOC283588, SMO, CGGBP1, LIG4, NAGPA, HEXB, GAPVD1, SNORD77, CCND1, S100A1, LOXL3, UBAP1L, PIGM, EVI5, DNAJB11, AEBP1, TAS2R68P, MPDU1,
LOC100506544, CLDND1, ARSB, SNORA6, STIMATE-MUSTN1, LOC100132352, PLOD3, HGS, ANXA5, RAB7A, ETV3, RECQL, ATP1A1, SMG8, QNG1, CSRP2, SNORA17B, SPCS1, IFT81, E2F6, MGAT5, PITPNA, ZNF800, CLDN20, ATRN,
STX16, ANKMY2, CYP27A1, DTL, EXOG, ZFYVE16, CD22, SNORA10, DDX12P, NOCT, ZNF441, SNORA57, NMT1, CHRNE, TMEM11, TEKTIP1, KCNIP4, LCTL, ATP1A1-AS1, FAM219A, PYGB, KCTD13, LRRFIP2, PHACTR1, DLX1,
RNF25, MCC, CD63, MED8, BRMS1, ADPGK, TANC1, ARNT2, OXSR1, ENC1, ERCC6L2, TNIK, CHLSN, PRKAR1A, STT3B, ABITRAM, NGRN, GORASP1, ESF1, COPZ2, GLT8D1, CDIPT, CCDC122, MIA-RAB4B, ANKRD39,
CYB561D2, MID1, AMMECR1L, RPP14, SLC38A6, BEST1, ZNF12, TAS2R20, LOC100506473, ETV3L, SDC3, TSC22D4, BCAN, DUSP6, LOC100130357, ZNF35, MIR658, PPFIBP1, PLK3, LYST, POMP, TMA7, CHST6, MED31, DLEU2,
ZBTB38, ALDH1B1, IPPK, LINC00673, DYNLT3, ARSK, LRRC59, MOB4, INTS9, CLN8, RBX1, FAM20B, SLC35A5, TAS2R14, CDK5RAP2, SMC5, PMPCA, ZNHIT1, CYCS, ITGA10, MICAL3, GPR62, ZBTB6, ZNF654, ZBTB11-AS1,
M6PR, RAB15, EXOC8, ZNF225, DNAJC10, SNORD80, G3BP2, ERI2, LOC100506136, ZNF619, PSMD1, SKIC8, RAB14, UNC50, CBFB, PGF, HSPA8, MIR3911, SIPA1, PCOTH, MEX3C, AKT3, TSN, FBXO7, SNRPB2,
SHC4, KBTBD2, DNAL1, SEC14L1P1, SLC71A3P, SEMA6B, MAP1LC3B, BTBD19, AXDND1, BRSK1, PIP4P2, TIMM22, SNORA71C, IL11RA, RNASEK-C17orf49, MCTS2, COQ7, SH2B3, TNRC6A, STAM2, SCARNA12, SLC35B1, STXBP1, RXYLT1, PPT2-EGFL8,
FRMD8, STUB1, SNORA64, PLD6, PIGK, SENP3-EIF4A1, FHL3, FANCB, TBC1D10A, LRRN4CL, MIMS1, NHSL1, TP53I13, ZSWIM8-AS1, GNE, LOC100133039, THSD1P1, LAMC1, LOC100128130, HIGD1A, PLXND1, ZSWIM8, PHF5A, TRMU, LOC100506562,
RDH12, TGFBRAP1, DCP1A, KCNAB1, ANKRD40, RBMS1, SMC5-DT, TNFRSF19, ERO1B, RNF145, MAP2K3, PAFAH1B1, SLC25A11, ZKSCAN1, SNORD19B, DAG1, SNORD44, ERP44, CMTM7, NEURL4, TSNAX-DISC1, TPM2, C1orf56, ARL6IP6, WDR5B,
TRMT2A, POLK, SNX24, TMEM182, MIR590, SNORD43, ETV4, THAP6, GATAD1, POM121C, ZCCHC24, FUBP3, SNX10, PLEKHA3, BCL2L13, NAPEPLD, ZMYM2, MYNN, MOSPD2, GMPPB, DERL2, SNORD79, SPRED3, DNAJC25, LAMP1,
C1QTNF9B, RND3, CLTA, NCAPH2, POLR3F, SEC61A1, SLC9A7, ZCWPW2, RPS6KA3, SNORA65, SIGMAR1, WASH3P, ZUP1, HDLBP, PLEKHH1, NR4A2

Low expression (645):
RIC1 JAK2 RANBP6 CATSPERG ERMP1 CCDC6 KCTD21 HDAC2 KCTD21-AS1 FCHSD2 HAUS4 CCNY SEPSECS-DT RAB6A PCF11 CLNS1A ZBTB44 LRTOMT NDUFC2-KCTD14 MIR4707 NUMA1 DDX6 PPFIA1 IQCN PITX1
SEPHS1 IPMK SLC29A3 FADD NDUFC2 BCR LOC100287896 XRRA1 INTS4 RNF169 ESAM COA4 CAMK1D LAMTOR1 LINC00526 SOS1 RSF1 BCKDHA SLC37A1 RPS6KA2 ZNF876P NFRKB MTRNR2L8 TMEM238 CCDC7
UBE2D1 KMT2A ZNF137P MED17 ANAPC15 THAP12 ABCB7 RNF214 USP43 IFI27 LGALS9 TMEM123 UPF2 GEMIN2 CWC15 INSR GDI2 AAAS AMN HAP1 AMPD3 CCDC163 WASHC2A RSPH1 PPP1R21
HINFP CDC42 PAFAH1B2 C11orf71 GPR68 DPAGT1 MMACHC CNOT1 EMSY MANEAL TTC9 RNF121 MT-TF PGM2L1 MAGI1 H2BC17 SSBP3 BIRC6 CISD1 WAC SACK1E TRAPPC4 LOC390937 SLCO4A1-AS1 NET1
SLCO4A1 LOC284600 SCARNA17 AKR1A1 TIMM8B ABI1 RAB40B ABLIM2 ABAT NLN CENATAC ZNRF1 NKD2 CLIC2 TNFRSF18 LTA4H ATP5F1C ZNF33A ALX3 PPIP5K1 AKR1C3 B3GNT4 CCDC88C DNAH11 DLL4
DLAT CASP4 BMS1 DLGAP3 LINC00667 NFKBID LRFN3 TST SNX19 ARRDC2 ACAT1 DNASE1L2 NUB1 PCBP2 RPS3 MICAL2 SP6 MT-TV TMOD3 NRARP CWF19L2 RPS25 MIR3656 FBXW4P1 FOXO3
PRKAG2 FLT3LG USP28 NARS2 RBM17 ATG16L2 NSA2 PIK3IP1 TMEM121B CEP57 ATP1A3 PEX13 PITRM1-AS1 RNF26 VPS35 LYG1 SIPA1L3 RSBN1 DPY30 LOC113230 CATSPER3 DGAT2 MAP3K8 ZNF83 MT-TM
ARAP1 OAS1 MN1 DNAAF2 ZFP30 CASZ1 DGKE LGALS4 APOBR DENND3 LOC649330 ALPK3 HMGB3 NEO1 MKNK2 VPS28 WWOX ATP5MG STARD10 RAB37 LTO1 PLCG2 EPC1 PPM1B SKP1P2
PITRM1 CDCA7L SLC12A7 DIS3L LARP4B ZNF571 PWWP2A EPHB2 ZNF777 CHST15 PTPRE SAXO4 COMMD3 POLD3 NKAPD1 FLJ32255 PAAF1 MGARP GUCA1B ZNF48 ACBD7 MRE11 ELFN2 PTPRU ACAD8
MEAF6 MPST HNRNPCL1 SLC4A9 ALDH2 RAB30 MUC3B TMEM129 C2 RSU1 CCNI2 ZNF141 OVOL3 PNLDC1 FAAH DHTKD1 OTUD1 LOC100133315 RBM7 TSTD1 MORC2 TRIM69 PRDM11 MAF1 GP6
PPP1R10 CEBPA YME1L1 C2orf68 PPP1CB ZNF321P ZSCAN12P1 GFUS CARINH KIF26B TFEB LOC100293044 CDC123 CAMKK2 SOCS1 ERCC6 ZNF718 FAM171A1 CAMLG HIKESHI TAGLN IRF1 MX2 SLC8B1 RPP38
NUDCD2 LHPP LIPE CUL2 TMEM143 CCDC90B SOS1-IT1 KLHDC2 MED29 MB21D2 LOC285819 UBE4A HEXD LOC100506504 SDHD ASB13 WNT4 LOC100506499 MT-TQ CCDC97 MAP2K5 H3C2 PRPF18 ZNF320 FBXO34
BUD13 IQCH-AS1 VPS26B H3C10 CHEK1 FLJ22184 ICE2 UNC5B CPT1B ANKRD24 EMC9 NSUN6 FAM86C1P ZW10 ARAP1-AS2 FAM168A R3HDM4 PICALM DCTN2 MARVELD2 FBXO21 MAPK8 HSPA14 TCF4 ZBTB42
MT-TA PFKP HELZ2 ZNF607 NUDT5 LINC03124 RNF32-DT AAMDC LTC4S ZNF202 TRIM7 SPATC1L TNS1 SRD5A1 RNA28S5 FOXRED1 CAMK2N2 DNAH5 SMARCB1 CASP10 EFNA2 KLC4 LOC100506753 TLE2 MXRA8
HCP5 GALNT18 FGD6 RAB25 MAP3K5 SLC51A NR2C1 TRIM65 DENND1C SH2B2 MSL3B ADPRHL1 PAFAH1B3 PNRC2 PARP10 FCHO2 PARG USP35 PRR29 HIPK1 HP11026 IPO5P1 SPCS2 OSBP2 RETSAT
ZNF823 LOC100508782 SNAI3 RHBDL2 BRWD1 CFAP58 SPG11 DEPTOR PCSK7 PRR19 HIP1R H2AJ TAPT1-AS1 CCNB2 TMEM74B GNAI3 RPP40 COL17A1 ACTR1B CDK1 OAS2 KIN MIR641 PRX VIPAS39
PRICKLE4 EI24 FRAT2 H2BC11 OSCAR NUDT7 LRBA USP49 HNRNPF RNF103 MT-TI GAN CTDSP1 SARNP SLC11A1 ZNF487 ECE2 LOC400590 PRPH TNIP1 RASA4 GSE1 TESK2 TRAPPC9 SLC38A1
SUDS3 PTPMT1 SDHA ACBD5 SCARNA2 CMIP DEF6 OVGP1 UBR2 AGO3 PAF1 MACROH2A1 TTC17 TAF3 NLRC5 MIA2 ZNF799 RPP38-DT PBX1 EGFR ATXN3 FAM120C LOC100507546 GATA3 MFNG
STT3A BTBD7 ERMAP HRH1 SAYSD1 SH2D3A AVIL RAB30-DT DDX10 PACS2 NLRX1 HSD17B6 LOC646999 ZNF888 PLEKHA6 WHR1 PHKA2 AGPAT4 SIK2 ERAP1 SIPA1L1 UPK2 SUPT3H ZNF33B LOC100652768
UNC5CL AP2A2 RAET1G NCF2 MIR4743 IL15RA GPN1 SSPOP PPP3CA PRKCZ ZEB1-AS1 ANO1 CFDP1 ALG8 SYTL3 PNP JAKMIP3 ATP5IF1 TRIM25 ADI1 SNORC TPRG1L MEGF11 PGLS UPB1
PPP3CA-DT THYN1 ANKEF1 EXOC3L1 PPM1G TSNARE1 NXPH4 MLLT10 STOX1 LIPT2 MSH3 BABAM2 BICRAL CCDC117 TKFC ARPC3 BCL7A CFAP68 NFKBIA PSD4 NADSYN1 PLIN4 ALDH16A1 FGF18 CUL5
PLD3 FCGBP R3HDM2 PEX6 COPS5 SLC25A23 TTC27 PRDX2 SIK3 WASF2 BACE1-AS RTN3 NMT2 CEP72 MACO1 ALG9 TNS4 KATNBL1P6 ZNF488 NCAPD3 CCDC81 CD101 ANKRD16 RALBP1 PHKA2-AS1
PLCH2 VAMP8 ZPR1 LMTK3 INO80B-WBP1 SVBP C4orf36 MARCHF8 SEMA4D MEGF6 LSM2 TNFRSF10D ODAD1 ZNF524 EED LOC100506518 GPKOW DCUN1D5 SOWAHD CATSPER2 EXPH5 ZNF75D NADK2 OASL BKGD
DRC12 TIMM23 PANK1 ADO ZNF816-ZNF321P JUP PYM1 ZNF438 ANKHD1-EIF4EBP3 BRD8 PBX4 BLOC1S3 KIF21A SOAT2 SAMD1 APOL6 CNOT2 HTATSF1 ADK SLC26A1 RAD50 TPD52 FBXO46 MCU UVRAG
GATA2 ARCN1 NECTIN1 RORA SIAE H2BC7 PHYH MARK4 AHCYL1 TAS1R3 MIR4800 SRPK1 ZXDB EPOP CLPB LOC100506634 TAF1 MYO6 LOC100506127 STAC3 IFT46 RASA4B SYNJ2 UCP2 WDR70
EFNA3 FTSJ1 JUND DLG3 ANKHD1 MYORG PAK1 NRBP1 RBM47 DAP GPT2 DEDD2 ATG9A NBPF3 HOOK2 PRRG2 ARF6 FKBP8 CD24 LOC100507656
